Organism: Danio rerio
Source: FishEnrichr library GO Biological Process 2018
Set type: genes annotated to a Gene Ontology biological process

Genes (51):
cxcr4a, bcl2l10, rxfp3, mlnl, ksr2, cetn3, ccr11, LOC101887081, ccr9a, cxcr3, ccr9b, ccr6b, ccr12b, cetn4, selenon, ppp1r9a, ackr4a, cetn2, ccr6a, cxcr2, ccr10, desma, ccr7, ccr8, ppp1r9bb,
efcab11, cxcr5, cabz01093075, cmklr1, ppp3cb, erp44, ppp3ca, pkd2, ackr4b, tpcn2, ackr3a, si:ch73-160i9, samd14, calml4a, mcu, xcr1a.1, ora5, calm1a, ppp3ccb, ccr12a, ackr3b, xcr1b, ppp3cca, ppp1r9ba, cxcr4b,
calml4b

Gene set: calcium-mediated signaling (GO:0019722)
